# pentose biosynthetic process

Organism: Macaca mulatta
Source: Gene Ontology annotations
Aspect: biological process
Evidence codes: IEA electronic annotation

The chemical reactions and pathways resulting in the formation of a pentose, any monosaccharide with a chain of five carbon atoms in the molecule.

Genes annotated directly (1):
- G6PD (glucose-6-phosphate dehydrogenase): involved in, IEA

Identifier: GO:0019322
Synonyms: pentose anabolism; pentose biosynthesis; pentose formation; pentose synthesis
Parent terms: is a pentose metabolic process; is a monosaccharide biosynthetic process
